Transcription factor: FOSL1 (FOS like 1, AP-1 transcription factor subunit)
Species: Homo sapiens
Database: ChEA3 tissue library, ovary
Content: genes co-expressed with the factor in samples of this tissue

Co-expressed genes (300):
C11orf68, CDC42EP2, HMGA1, NOC4L, KRTAP2-3, CCDC86, PXN, SMTN, SENP3-EIF4A1, MYEOV, CDC20, NUDC, BATF3, TEAD4, DRAP1, MT2A, GAPDH, TUBA1C, COTL1, FOXD1, RECQL4, ATAD3A, EIF5A, CCDC85B, NKX2-8,
TMEM171, PHF19, TNFRSF12A, TUBG1, MARCHF4, LRRC20, PNP, TUBB4B, RRS1, AP2S1, MRPS2, MPRIP, TK1, MRTO4, PPRC1, WRAP53, TCOF1, PPIF, PROSER2, PSMC3IP, RP11-573D15.1, GRWD1, PLK1, GPRIN1, ENTR1,
PSMD2, WDR5, TAX1BP3, DOHH, TWIST2, UBE2S, PYY2, UBE2SP2, FOXM1, PERM1, YKT6, RUVBL2, PSME3, SLC52A2, DNMBP, EBNA1BP2, PLEK2, ADORA2B, EPHA2, CDCA5, PKMYT1, BOP1, SGTA, GNA15, PA2G4,
CLMB, TMEM158, MGLL, NLE1, MCIDAS, PITX1, DDX56, CDC37, MRPL37, RPSAP22, VIM, RPS15P5, ADRB2, RAC1, BAX, IER5, TMEM109, GPS2, BCAR3, FABP5P7, ARHGDIA, WDR77, SLX9, IMPDH2, CCN1,
H2AX, TYMS, FEN1, DPM2, KRT33B, PCNPP3, EMP3, SRM, KIF2C, HSF1, DCUN1D5, OXCT2, RP11-466G12.2, SNRPA, CDH4, BAIAP2L2, NCLN, CDCA8, TOMM40, FXN, E2F4, BASP1, SF3B4, SNAPC2, FSCN1,
SWI5, EHD1, IFRD2, PKN3, KRTAP4-16, TONSL, FJX1, KPTN, FABP5, NTSR1, FOXL1, CTDNEP1, TEX261, TOMM34, IQCJ-SCHIP1, CLTB, HBEGF, CTB-60B18.6, EIF3FP3, DAZAP1, CDT1, CDCA4, PRMT5, PSMB7, TOE1,
URM1, PTBP1, CNRIP1, PEAR1, ANKRD63, AXL, SSRP1, MPDU1, MICALL1, CLUH, AGPAT2, CCT7, KIF18B, ZMYND19, ZNF787, G0S2, DHX33, ENG, UTP4, ADM5, PRR11, PEMT, AC037482.2, GTSE1, METTL1,
SF3A2, PAXX, AL161905.1, TNFRSF6B, KRT79, NRM, ADK, EIF3B, POLD2, TACC3, RUSC2, RP11-740N7.4, SH2B3, TBC1D2, CAMK2N2, CH17-13I23.3, AP2M1, MAP2K3, HAUS7, CAVIN3, WNT5B, NRGN, EIF3G, VAT1, MAP7D1,
NT5C, SNX18P26, DNTTIP1, CAVIN1, TRAPPC1, GPAT4, GNGT2, TRAIP, ARL2, HGS, CDC6, CENPO, TPD52L2, ZWINT, EMC8, RPL13AP20, AARSD1, TIMM22, FBXL6, LAYN, PDLIM7, RP11-269M20.1, MED19, PINX1, SIRT6,
EEF1D, CSTF2, MRPL12, AC090505.5, CGB3, RANGAP1, STIP1, RP11-529F4.1, PRPF4, RRP7A, MRPL16, PELP1, TIE1, VSTM1, MON1A, HNRNPM, G6PC3, CHRAC1, MRPS24, HROB, CDC45, CTB-60B18.10, CORO1C, SOCS1, AKT1S1,
LGALS1, RAB1B, CDCA7L, NTF6G, TAF9, PLD6, MSANTD3, S100A16, RPL29P19, LMNB2, NICOL1, RHOF, ELP5, ARFIP2, TMEM250, FARSB, RPS15, SMG6, EGFL7, PTTG1, PPIA, HMGB3P13, MAPKAPK3, EIF4EBP1, MELTF,
SPINDOC, MRPL23, FAM50A, EXOSC4, LRRC59, MANBAL, PALM2AKAP2, PSMC3, RNPS1, WDR46, RPRML, PRPF19, GPX1, PDF, KCNG1, REXO2, MCM5, SSNA1, RPL8, ELK3, PRPS1, KHSRP, SNRPB, SIGMAR1, EXT1
